# cholesterol biosynthetic process

Organism: Xenopus laevis
Source: Gene Ontology annotations
Aspect: biological process
Evidence codes: IEA electronic annotation; ISS sequence or structural similarity

The chemical reactions and pathways resulting in the formation of cholesterol, cholest-5-en-3 beta-ol, the principal sterol of vertebrates and the precursor of many steroids, including bile acids and steroid hormones.

Genes annotated directly (1):
- insig2.L (insulin induced gene 2 L homeolog): acts upstream of or within, ISS

Genes annotated directly: acts upstream of or within, IEA (9):
- lss.S (lanosterol synthase (2,3-oxidosqualene-lanosterol cyclase) S homeolog)
- nsdhl.L (NAD(P) dependent 3-beta-hydroxysteroid dehydrogenase NSDHL L homeolog)
- dhcr7.S (7-dehydrocholesterol reductase S homeolog)
- lbr.S (lamin B receptor S homeolog)
- pmvk.L (phosphomevalonate kinase L homeolog)
- tm7sf2.L (transmembrane 7 superfamily member 2 L homeolog)
- mvd.L (mevalonate diphosphate decarboxylase L homeolog)
- dhcr7.L (7-dehydrocholesterol reductase L homeolog)
- nsdhl.S (NAD(P) dependent 3-beta-hydroxysteroid dehydrogenase NSDHL S homeolog)

Identifier: GO:0006695
Synonyms: cholesterol anabolism; cholesterol biosynthesis; cholesterol formation; cholesterol synthesis
Parent terms: is a cholesterol metabolic process; is a sterol biosynthetic process; is a secondary alcohol biosynthetic process
